Organism: Homo sapiens
Source: Rat Genome Database disease ontology annotations
Evidence codes: EXP inferred from experiment; IAGP association of genotype and phenotype; ISS sequence or structural similarity

Genes annotated directly (2):
- TUBA8 (tubulin alpha 8): IAGP from ClinVar PMID:18414213
- SNAP29 (synaptosome associated protein 29): EXP from CTD; IAGP from ClinVar; IAGP from OMIM; 7 more

Disease: CEDNIK syndrome
A syndrome that has material basis in homozygous mutation in the SNAP29 gene and characterized by a unique constellation of clinical manifestations including microcephaly, severe neurologic impairment, psychomotor retardation, failure to thrive, facial dysmoprhism, palmoplantar keratoderma and late-onset ichthyosis.
Identifier: DOID:0060337
Synonyms: cerebral dysgenesis, neuropathy, ichthyosis and keratoderma syndrome; cerebral dysgenesis, neuropathy, ichthyosis, and palmoplantar keratoderma syndrome
Parent terms: is a autosomal recessive disease; is a palmoplantar keratosis; is a Neurocutaneous Syndromes
